Organism: Homo sapiens
Source: DSigDB
Evidence: PubChem bioassay activity

Targets (5):
- AR (androgen receptor): Ratio Potency (uM) 6.24205 uM; Potency 10.6822 uM
- ESR1 (estrogen receptor 1): Ratio Potency (uM) 9.52052 uM; Potency 16.9301 uM
- NR1H4 (nuclear receptor subfamily 1 group H member 4)
- NR3C1 (nuclear receptor subfamily 3 group C member 1)
- TDP1 (tyrosyl-DNA phosphodiesterase 1): Potency 21.136 uM

Compound: Deferasirox
